AMY2B (Homo sapiens): relations recorded in MSigDB transcription factor motif sets

AMY2B has its expression controlled by FOXC1; JUN; NR1H4.